Organism: Danio rerio
Source: FishEnrichr library GO Biological Process 2018
Set type: genes annotated to a Gene Ontology biological process

Genes (51):
- zfyve9b (zinc finger, FYVE domain containing 9b)
- dio3b (iodothyronine deiodinase 3b)
- wnt2 (wingless-type MMTV integration site family member 2)
- nr5a2 (nuclear receptor subfamily 5, group A, member 2)
- a2m2e (alpha-2-macroglobulin 2, member e)
- pnpla3 (patatin-like phospholipase domain containing 3)
- leg1
- hdac3 (histone deacetylase 3)
- nup54 (nucleoporin 54)
- fhl1b (four and a half LIM domains 1b)
- tbxta (T-box transcription factor Ta)
- jag1b (jagged canonical Notch ligand 1b)
- samm50 (SAMM50 sorting and assembly machinery component)
- prkcsh (PRKCSH beta subunit of glucosidase II)
- gpc1a (glypican 1a)
- xbp1 (X-box binding protein 1)
- ppp1r12a (protein phosphatase 1, regulatory subunit 12A)
- onecut3a (one cut homeobox 3a)
- sec63 (SEC63 homolog, protein translocation regulator)
- tbx16 (T-box transcription factor 16)
- sec31a (SEC31 homolog A, COPII coat complex component)
- mbtps1 (membrane-bound transcription factor peptidase, site 1)
- hdac1 (histone deacetylase 1)
- cdx1b (caudal type homeobox 1 b)
- wnt2bb (wingless-type MMTV integration site family, member 2Bb)
- trappc11 (trafficking protein particle complex subunit 11)
- mpi (mannose phosphate isomerase)
- si:ch211-287a12
- trib1 (tribbles pseudokinase 1)
- mmp23bb (matrix metallopeptidase 23bb)
- rarga (retinoic acid receptor gamma a)
- mgaa (MAX dimerization protein MGA a)
- vipas39 (VPS33B interacting protein, apical-basolateral polarity regulator, spe-39 homolog)
- acvr1l (activin A receptor, type 1 like)
- rnpc3 (RNA-binding region (RNP1, RRM) containing 3)
- slc2a2 (solute carrier family 2 member 2)
- snx7 (sorting nexin 7)
- zfyve9a (zinc finger, FYVE domain containing 9a)
- selenoh (selenoprotein H)
- apc (APC regulator of WNT signaling pathway)
- srebf1 (sterol regulatory element binding transcription factor 1)
- rbp4 (retinol binding protein 4, plasma)
- ctnnb1 (catenin beta 1)
- vps11 (VPS11 core subunit of CORVET and HOPS complexes)
- nup62l (nucleoporin 62 like)
- bmp2b (bone morphogenetic protein 2b)
- fzd5 (frizzled class receptor 5)
- srebf2 (sterol regulatory element binding transcription factor 2)
- ppp1cb (protein phosphatase 1, catalytic subunit, beta isozyme)
- dkk2 (dickkopf WNT signaling pathway inhibitor 2)
- dnmt1 (DNA methyltransferase 1)

Gene set: hepaticobiliary system development (GO:0061008)
